Organism: Homo sapiens
Source: Harmonizome dataset GeneRIF Biological Term Annotations
Set type: biological term
Association: gene-biological term associations from literature-supported statements describing functions of genes
Measurement: association by literature curation

Genes (48):
- ABL1 (ABL proto-oncogene 1, non-receptor tyrosine kinase)
- BCL10 (BCL10 immune signaling adaptor)
- BCL2 (BCL2 apoptosis regulator)
- BCL6 (BCL6 transcription repressor)
- BIRC3 (baculoviral IAP repeat containing 3)
- CARD11 (caspase recruitment domain family member 11)
- CCL21 (C-C motif chemokine ligand 21)
- CCND3 (cyclin D3)
- CD14 (CD14 molecule)
- CD5 (CD5 molecule)
- CD79B (CD79b molecule)
- CDKN1C (cyclin dependent kinase inhibitor 1C)
- CDKN2A (cyclin dependent kinase inhibitor 2A)
- CTLA4 (cytotoxic T-lymphocyte associated protein 4)
- CXCL13 (C-X-C motif chemokine ligand 13)
- CXCR3 (C-X-C motif chemokine receptor 3)
- ERBB4 (erb-b2 receptor tyrosine kinase 4)
- FOXP1 (forkhead box P1)
- GSTT1 (glutathione S-transferase theta 1)
- HLA-DQA1 (major histocompatibility complex, class II, DQ alpha 1)
- HLA-DQB1 (major histocompatibility complex, class II, DQ beta 1)
- IGH (immunoglobulin heavy locus)
- IL1B (interleukin 1 beta)
- MADCAM1 (mucosal vascular addressin cell adhesion molecule 1)
- MALT1 (MALT1 paracaspase)
- MICB (MHC class I polypeptide-related sequence B)
- MIR142 (microRNA 142)
- MIR150 (microRNA 150)
- MIR155 (microRNA 155)
- MIR200A (microRNA 200a)
- MIR200B (microRNA 200b)
- MIR200C (microRNA 200c)
- MIR203A (microRNA 203a)
- MIR223 (microRNA 223)
- MIR34A (microRNA 34a)
- MYD88 (MYD88 innate immune signal transduction adaptor)
- NFKB1 (nuclear factor kappa B subunit 1)
- NOD2 (nucleotide binding oligomerization domain containing 2)
- NOS2 (nitric oxide synthase 2)
- NOTCH1 (notch receptor 1)
- PTGS2 (prostaglandin-endoperoxide synthase 2)
- TCF3 (transcription factor 3)
- TG (thyroglobulin)
- TLR4 (toll like receptor 4)
- TNFAIP3 (TNF alpha induced protein 3)
- TNFSF13 (TNF superfamily member 13)
- TNFSF13B (TNF superfamily member 13b)
- TP53 (tumor protein p53)

Gene list: malt
